Disease: keratosis follicularis
Species: Mus musculus
Database: Rat Genome Database disease ontology annotations
Description: An autosomal dominantly inherited skin disorder characterized by warty malodorous papules that coalesce into plaques. It is caused by mutations in the ATP2A2 gene encoding SERCA2 protein, one of the SARCOPLASMIC RETICULUM CALCIUM-TRANSPORTING ATPASES. The condition is similar, clinically and histologically, to BENIGN FAMILIAL PEMPHIGUS, another autosomal dominant skin disorder. Both diseases have defective calcium pumps (CALCIUM-TRANSPORTING ATPASES) and unstable desmosomal adhesion junctions (DESMOSOMES) between KERATINOCYTES.
Identifier: DOID:2734
Synonyms: acantholytic dyskeratotic epidermal nevi; Acantholytic Dyskeratotic Epidermal Nevus; DAR; Darier's Disease; Darier disease; Dariers Disease
Parent terms: is a keratosis; is a Genetic Skin Diseases
Child terms with annotated genes: keratosis follicularis spinulosa decalvans (1); X-linked amelogenesis imperfecta hypoplastic/hypomaturation 2 (11); Darier Disease, Segmental (1); Darier Disease, Acral Hemorrhagic Type (1)
Evidence codes: IAGP association of genotype and phenotype; ISO sequence orthology

Genes annotated directly (3):
- Anxa1 (annexin A1): ISO PMID:8919037
- Atp2a2 (ATPase, Ca++ transporting, cardiac muscle, slow twitch 2): IAGP from MouseDO; ISO from OMIM; ISO PMID:10080178; 2 more
- Dync2h1 (dynein cytoplasmic 2 heavy chain 1): ISO from ClinVar PMID:25741868

Further genes annotated to more specific terms (12):
Arid1b, Sack1h, Dhdds, Phip, Adnp, Map2k1, Braf, Mtor, Csnk2a1, Stxbp1, Plcg1, Mbtps2
